Organism: Homo sapiens
Source: Harmonizome dataset Pathway Commons Protein-Protein Interactions
Set type: interacting protein
Association: protein-protein associations from low-throughput or high-throughput protein-protein interaction data
Measurement: association by data aggregation

Genes (1627):
AARS1, ABCA1, ABCA9, ABCB1, ABCC3, ABCF1, ABCF3, ABHD16A, ABRA, ABT1, ACACA, ACACB, ACER3, ACLY, ACO2, ACOT13, ACOT9, ACTB, ACTBL2, ACTC1, ACTG1, ACTG2, ACTL6A, ACTN4, ACTR1A,
ACTR2, ACTR3, ADAMTS20, ADD3, ADNP, AFDN, AFG2A, AGBL1, AGK, AGO1, AGO2, AGPAT1, AGR2, AHNAK, AHNAK2, AIFM1, AIFM2, AIMP1, AIMP2, AJAP1, AKAP1, AKAP8, AKR1C1, ALDH1B1, ALDOA,
ALPK3, ALYREF, ANAPC1, ANAPC2, ANAPC7, ANLN, ANP32B, ANXA1, ANXA11, ANXA2, ANXA6, ANXA7, AP1B1, AP2A1, AP2A2, AP2B1, AP2M1, AP4B1, APEX1, API5, APOBEC3C, APP, APRT, ARAF, ARCN1,
ARF6, ARFGAP1, ARFIP1, ARG1, ARGLU1, ARHGEF1, ARHGEF2, ARID1A, ARID4B, ARID5B, ARL2, ARPC3, ARPC4, ARRB1, ASCC3, ASF1A, ASPH, ASS1, ATAD3A, ATAD3B, ATIC, ATM, ATP5F1A, ATP5F1B, ATP5F1C,
ATP5F1D, ATP5PB, ATP5PD, ATP5PO, ATP6V1B2, ATP6V1D, AUH, AURKB, BAG2, BAG6, BAHCC1, BAZ1A, BCAS2, BCLAF1, BICRA, BID, BMP2K, BMS1, BPTF, BRD10, BRD2, BRD4, BRD7, BRD8, BRIX1,
BROX, BRWD1, BTAF1, BUB1, BUB1B, BUB3, BUD23, BUD31, BYSL, BZW1, BZW2, C19orf53, C1QBP, C4A, C8orf33, CAB39L, CACNA1G, CACYBP, CALCOCO2, CALD1, CAND1, CAP1, CAPG, CAPN5, CAPRIN1,
CAPZA1, CAPZB, CARD10, CAVIN1, CAVIN3, CBFB, CBX3, CCAR1, CCDC124, CCDC86, CCDC88C, CCM2L, CCNB1, CCT2, CCT3, CCT4, CCT5, CCT6A, CCT7, CCT8, CDC16, CDC20, CDC23, CDC26, CDC27,
CDC42, CDC42EP1, CDC5L, CDC73, CDK1, CDK2AP1, CDK5RAP2, CDK9, CDKN2AIP, CDV3, CELF1, CELF2, CENPV, CEP170, CEP55, CFAP91, CFL1, CHAF1B, CHCHD1, CHD1L, CHD3, CHD8, CHEK1, CHERP, CHLSN,
CIRBP, CKAP4, CKAP5, CKB, CLASP1, CLEC11A, CLIC1, CLIC2, CLIC5, CLINT1, CLNS1A, CLPB, CLSTN1, CLTB, CLTC, CMSS1, CNN2, CNOT1, CNOT10, CNOT11, CNOT12, CNOT3, CNOT4, CNP, CNTN5,
COL17A1, COLGALT1, COMT, COPA, COPB1, COPB2, COPE, COPG1, COPG2, COPS5, CORO1B, CORO1C, CPNE1, CPSF1, CPSF2, CPSF3, CPSF6, CPSF7, CPT1A, CROCC, CRYBG1, CSDE1, CSE1L, CSF1, CSMD2,
CSNK2A1, CSNK2B, CSTF2, CSTF3, CTBP1, CTCF, CTNNA1, CTNND1, CTR9, CTSB, CUL1, CUTA, CWC15, CWF19L1, CYBA, CYP2U1, DAB2, DACT1, DAP3, DARS1, DARS2, DAZAP1, DBR1, DCTN2, DDB1,
DDOST, DDRGK1, DDX1, DDX17, DDX18, DDX19A, DDX19B, DDX21, DDX23, DDX24, DDX27, DDX28, DDX39A, DDX39B, DDX3X, DDX41, DDX42, DDX46, DDX5, DDX50, DDX51, DDX54, DDX55, DDX56, DDX6,
DENND3, DENND6B, DEPDC7, DES, DHCR24, DHRS2, DHX15, DHX16, DHX30, DHX36, DHX38, DHX58, DHX9, DIAPH1, DICER1, DIDO1, DIMT1, DIP2B, DIRAS2, DIS3, DKC1, DLD, DLX4, DMAP1, DNAH1,
DNAH8, DNAJA1, DNAJB1, DNAJB12, DNAJC13, DNAJC9, DNM1L, DNM2, DOCK5, DOCK8, DPM1, DPY30, DRG1, DSP, DTYMK, DUS3L, DUSP15, DYNC1H1, DYNC1LI1, DYNC1LI2, DYNLRB1, EBNA1BP2, ECPAS, ECT2, EDC4,
EED, EEF1A1, EEF1B2, EEF1D, EEF1E1, EEF1G, EEF2, EFTUD2, EHD1, EHD4, EHHADH, EHMT1, EIF2A, EIF2B4, EIF2D, EIF2S1, EIF2S2, EIF2S3, EIF3A, EIF3B, EIF3C, EIF3D, EIF3E, EIF3F, EIF3G,
EIF3H, EIF3I, EIF3K, EIF3L, EIF3M, EIF4A1, EIF4A2, EIF4A3, EIF4B, EIF4E, EIF4G1, EIF4G2, EIF4H, EIF5, EIF5B, ELAVL1, ELF2, ELFN1, ELP1, ELP6, EMD, EMG1, EML4, ENAH, ENO1,
EP400, EPB41, EPB41L1, EPB41L3, EPC1, EPN1, EPPK1, EPRS1, EPS15, EPS8L2, ERAL1, ERBIN, ERCC1, ERCC6L, ERH, ERLIN2, ERP44, ESF1, ESYT1, ESYT2, ETF1, ETV3, ETV6, EWSR1, EXOC2,
EXOC3, EXOC4, EXOC5, EXOC7, EXOSC1, EXOSC10, EXOSC2, EXOSC3, EXOSC4, EXOSC5, EXOSC6, FAF1, FAF2, FAM117B, FAM120A, FANCD2, FANCI, FANCM, FAR1, FARP1, FARSB, FASN, FASTKD1, FASTKD2, FAU,
FBL, FBXO32, FCGBP, FDFT1, FEN1, FERMT1, FERMT3, FGFBP1, FHOD1, FIP1L1, FLG2, FLNA, FLNB, FLNC, FLOT1, FLOT2, FMR1, FN1, FOSL2, FOXC2, FRG1, FRMD6, FRMPD4, FSCN1, FUBP1,
FUBP3, FUS, FXR1, FXR2, FZD10, FZR1, G3BP1, G3BP2, G6PD, GABARAP, GABRR1, GALE, GAPDH, GAR1, GART, GATAD2A, GCN1, GDI2, GEMIN2, GEMIN4, GEMIN5, GEMIN6, GFPT1, GLRX3, GLUD1,
GMPS, GNAI3, GNAS, GNB3, GNL2, GNL3, GOLGB1, GPATCH4, GPKOW, GPR158, GPS2, GRB7, GRWD1, GSDME, GSK3B, GSTK1, GSTO1, GSTP1, GTF2B, GTF2E1, GTF2I, GTF3C1, GTF3C2, GTF3C4, GTF3C5,
GTPBP1, GTPBP10, GTPBP4, GUF1, GULP1, GVINP1, H1-1, H1-10, H1-2, H1-3, H1-4, H1-5, H2AC1, H2AC4, H2AZ1, H2AZ2, H2BC11, H2BC12, H2BC12L, H2BC14, H3-3A, H3C2, H4C6, HACD3, HADHA,
HADHB, HARS1, HARS2, HAUS7, HBS1L, HCFC2, HDAC1, HDAC2, HDAC5, HDGF, HDLBP, HELLS, HEXIM1, HEXIM2, HIC2, HIP1R, HIRA, HK1, HKDC1, HLTF, HMGA1, HMGB1, HMGB2, HMGB3, HNF4A,
HNRNPA0, HNRNPA1, HNRNPA2B1, HNRNPA3, HNRNPAB, HNRNPC, HNRNPD, HNRNPDL, HNRNPF, HNRNPH1, HNRNPH2, HNRNPH3, HNRNPK, HNRNPL, HNRNPLL, HNRNPM, HNRNPR, HNRNPU, HNRNPUL2, HOXA10, HOXB5, HP1BP3, HPSE, HS2ST1, HSD17B3,
HSD17B4, HSDL2, HSP90AA1, HSP90AB1, HSP90B1, HSPA12A, HSPA1B, HSPA5, HSPA6, HSPA8, HSPA9, HSPB1, HSPD1, HSPG2, HTATSF1, HUWE1, IARS1, IDI1, IFI16, IGF2BP1, IGF2BP2, IGF2BP3, IGF2R, IGKC, IK,
IL16, IL1B, IL20RA, ILF2, ILF3, ILK, IMMT, IMP3, IMPDH2, INSM1, INTS1, INTS10, INTS13, INTS14, INTS15, INTS3, INTS6, INTS8, IPO4, IPO5, IPO7, IPO9, IQGAP1, ITGA4, ITGA5,
ITGAL, ITGAV, ITGB1, ITPK1, JUN, KALRN, KANK2, KANSL1, KARS1, KCNG3, KCTD12, KDM1A, KHDRBS1, KHSRP, KIAA0319, KIDINS220, KIF11, KIF12, KIF20B, KIF21A, KIF2A, KIF2C, KIF4A, KLF10, KMT2A,
KNL1, KPNA2, KPNB1, KRAS, KRT1, KRT10, KRT18, KRT2, KRT31, KRT5, LAD1, LAMA5, LARP1, LARP4, LARS1, LAS1L, LASP1, LBX2, LCN12, LCP1, LDHA, LDHB, LENG9, LGALS1, LGALS4,
LGALS7B, LIMS1, LIN7C, LMNA, LMO7, LONP1, LOX, LRBA, LRP1B, LRPPRC, LRRC1, LRRC40, LRRC47, LRRC59, LRWD1, LSG1, LSM1, LSM12, LSM14A, LSM2, LSM3, LSM4, LSM6, LSM7, LUC7L,
LUC7L2, LUC7L3, LUZP1, LYAR, MACF1, MAD1L1, MAGEB10, MAGEE2, MAGI1, MAGT1, MAP1A, MAP2K4, MAP2K6, MAP2K7, MAP3K1, MAP3K5, MAP3K7, MAP4, MAP4K4, MAP7, MAP7D1, MAPRE1, MARCKS, MARK2, MARS1,
MAST4, MATN4, MATR3, MAX, MCF2L, MCF2L2, MCM2, MCM3, MCM4, MCM5, MCM6, MCTP2, MDH2, MDN1, ME2, MED1, MED12, MED12L, MED16, MED4, MELK, MEPCE, METTL1, MFHAS1, MGME1,
MIB1, MICU1, MICU2, MIDEAS, MLH1, MOGS, MOV10, MPG, MPHOSPH10, MPP1, MPP2, MRE11, MRGBP, MRM1, MRPL11, MRPL12, MRPL13, MRPL14, MRPL15, MRPL18, MRPL40, MRPL41, MRPL48, MRPL9, MRPS11,
MRPS12, MRPS14, MRPS15, MRPS16, MRPS17, MRPS18B, MRPS18C, MRPS2, MRPS23, MRPS26, MRPS27, MRPS28, MRPS31, MRPS34, MRPS35, MRPS6, MRPS7, MRPS9, MRTFA, MRTO4, MSH2, MSH6, MSN, MTA2, MTA3,
MTDH, MTFMT, MTHFD1, MTREX, MTRF1, MUC2, MUC3A, MUC5AC, MVP, MYBBP1A, MYC, MYH10, MYH9, MYL12B, MYL4, MYL6, MYO15B, MYO18A, MYO1D, NAA15, NAA38, NACA, NACC1, NAIP, NAP1L1,
NAPA, NAPG, NARS1, NARS2, NAT10, NAV3, NBN, NCAPD2, NCAPD3, NCAPH, NCBP1, NCF4, NCOR1, NCOR2, NDC80, NDFIP2, NDRG1, NDUFA2, NDUFA5, NDUFA9, NDUFS3, NDUFS8, NDUFV2, NECAP2, NELFA,
NELFB, NELFCD, NELFE, NF1, NFIL3, NFKB2, NHP2, NIBAN2, NIPBL, NIPSNAP1, NME1, NME2, NMT1, NOA1, NOC2L, NOC3L, NOC4L, NOLC1, NOM1, NOMO2, NONO, NOP14, NOP16, NOP2, NOP53,
NOP56, NOP58, NOP9, NPC1L1, NPM1, NPR1, NPTX2, NRDC, NRG1, NSF, NSUN2, NSUN5, NT5C3B, NUCLEOLIN, NUDC, NUDT21, NUF2, NUP107, NUP155, NUP205, NUP210, NUP93, NUP98, NUSAP1, NXF1,
OBSCN, OLA1, OPHN1, ORC2, ORC3, OTUD4, OXSR1, P4HB, PA2G4, PABPC1, PABPC3, PABPN1, PADI2, PAFAH1B2, PAICS, PAK1IP1, PAK4, PALD1, PARP1, PARP12, PARVA, PARVB, PBXIP1, PCBP1, PCBP2,
PCNA, PCNT, PDAP1, PDCD10, PDCD5, PDHA2, PDHB, PDIA6, PDLIM4, PDLIM5, PDLIM7, PDS5B, PECR, PEG10, PEG3, PELO, PELP1, PES1, PFDN2, PFKL, PFKM, PFKP, PGAM5, PGD, PGK1,
PHB1, PHB2, PHF20, PHF5A, PHF6, PHGDH, PI4KA, PICALM, PIP4K2A, PITX2, PKM, PKN2, PKP3, PLA2G4A, PLCD3, PLEC, PLEKHH1, PLK1, PLOD1, PLOD2, PLPP2, PLRG1, PML, PMS2, PNN,
PNO1, PNPLA6, POLD1, POLD3, POLDIP3, POLG, POLR1A, POLR1C, POLR1G, POLR2A, POLR2B, POLR2C, POLR2E, POLR2H, POLR2I, POLR3A, POLR3C, POLR3D, POLR3E, POLRMT, POP1, POP4, POP5, PPA2, PPFIA1,
PPID, PPIH, PPIL4, PPIP5K2, PPM1D, PPP1CA, PPP1R10, PPP2CA, PPP2R1A, PPP2R3B, PRCC, PRDX3, PRDX6, PREX2, PRG4, PRKAR1B, PRKCB, PRKCI, PRKDC, PRKN, PRMT1, PRMT5, PRNP, PRP4K, PRPF19,
PRPF3, PRPF31, PRPF4, PRPF6, PRPF8, PRPS2, PRR11, PRRC2A, PRRC2C, PSIP1, PSMA2, PSMA3, PSMA5, PSMA6, PSMB1, PSMB2, PSMB3, PSMB5, PSMC1, PSMC2, PSMC3, PSMC4, PSMC5, PSMC6, PSMD1,
PSMD11, PSMD12, PSMD13, PSMD2, PSMD3, PSMG1, PSMG2, PSPC1, PSTPIP2, PTBP1, PTBP2, PTBP3, PTCD3, PTGDS, PTGES3, PTP4A2, PTPRH, PTRH2, PUF60, PUM1, PUM3, PUS1, PUS7, PWP2, PYCR3,
QARS, QKI, QPCTL, RAB10, RAB11B, RAB11FIP5, RAB35, RAB5C, RAB7A, RAC1, RACGAP1, RAD18, RAD23B, RAD50, RAE1, RAG1, RALGAPA1, RALY, RANBP2, RANGAP1, RAP1B, RAP2B, RAPGEFL1, RARS1, RARS2,
RAVER1, RBBP4, RBBP5, RBBP7, RBFA, RBFOX2, RBM10, RBM12, RBM14, RBM15, RBM17, RBM19, RBM26, RBM27, RBM3, RBM39, RBM4, RBM42, RBM45, RBM7, RBMX, RCC1, RCC2, RCOR1, RECQL,
RFC1, RFC2, RFC3, RFC4, RFC5, RFX1, RFX5, RFX7, RIF1, RIMS2, RMP64, RNF130, RNF17, RNF32-DT, RNH1, RNMT, ROCK2, RPA1, RPA2, RPF2, RPL10, RPL10A, RPL11, RPL12, RPL13,
RPL13A, RPL14, RPL15, RPL17, RPL18, RPL18A, RPL19, RPL21, RPL22, RPL23, RPL23A, RPL24, RPL26, RPL26L1, RPL27, RPL27A, RPL28, RPL29, RPL3, RPL31, RPL32, RPL34, RPL35, RPL35A, RPL36,
RPL36A, RPL37A, RPL38, RPL4, RPL5, RPL6, RPL7, RPL7A, RPL8, RPLP0, RPLP1, RPLP2, RPN1, RPP30, RPP38, RPRD2, RPS10, RPS11, RPS12, RPS13, RPS14, RPS15, RPS15A, RPS16, RPS17,
RPS18, RPS2, RPS21, RPS23, RPS24, RPS25, RPS26, RPS27, RPS27L, RPS28, RPS29, RPS3, RPS3A, RPS4X, RPS4Y1, RPS5, RPS6, RPS6KA4, RPS6KB2, RPS7, RPS8, RPS9, RPSA, RRBP1, RRM1,
RRP12, RRP15, RRP1B, RRS1, RSL1D1, RSU1, RTCA, RTCB, RTRAF, RUNX1, RUNX2, RUVBL1, RUVBL2, RXRB, S100A10, SACS, SAFB2, SAMD9L, SAR1A, SART1, SART3, SBNO2, SCAF4, SCAF8, SCRIB,
SCYL2, SDAD1, SDF4, SDHA, SEC11C, SEC22B, SEC23A, SEC23B, SEC24C, SEC61A1, SEC61B, SEH1L, SELENBP1, SENP3, SEPTIN2, SEPTIN9, SERBP1, SERPINF1, SERPINH1, SET, SETX, SF1, SF3A1, SF3A2, SF3A3,
SF3B1, SF3B2, SF3B3, SF3B4, SF3B5, SFI1, SFPQ, SGO2, SGPL1, SH3RF1, SHANK2, SHC1, SHE, SHMT2, SHROOM3, SIN3A, SIPA1, SIPA1L3, SLC1A3, SLC25A1, SLC25A10, SLC25A23, SLC25A3, SLC25A5, SLC27A2,
SLC3A2, SLIRP, SLTM, SMAP2, SMARCA5, SMARCAD1, SMARCB1, SMARCC1, SMARCC2, SMARCD1, SMARCE1, SMC1A, SMC2, SMC3, SMC4, SMC6, SMCHD1, SMN2, SMTN, SMU1, SMURF2, SMYD4, SNAP23, SNAPC4, SND1,
SNRNP200, SNRNP40, SNRNP70, SNRPA, SNRPA1, SNRPB, SNRPB2, SNRPC, SNRPD1, SNRPD2, SNRPD3, SNRPE, SNRPF, SNU13, SNW1, SNX12, SNX19, SNX2, SOX15, SPATA31H1, SPATS2L, SPEN, SPTAN1, SPTBN1, SQOR,
SQSTM1, SRBD1, SREK1, SRI, SRP14, SRP54, SRP68, SRP72, SRP9, SRPK1, SRPRA, SRPRB, SRRM1, SRRT, SRSF1, SRSF11, SRSF2, SRSF3, SRSF4, SRSF5, SRSF6, SRSF7, SRSF9, SSB, SSBP1,
SSR1, SSR4, SSRP1, SSUH2, ST13, ST6GALNAC6, STAB1, STAG2, STAP2, STAT3, STAU1, STIP1, STK24, STOM, STON2, STRAP, STX4, STXBP3, SUB1, SUCLG1, SUCLG2, SUGT1, SUMO1, SUMO2, SUPT16H,
SUPT5H, SUPV3L1, SYMPK, SYNCRIP, SYNE1, TAF1, TAF15, TAF2, TAF5L, TAGLN, TANC2, TARDBP, TARS1, TARS2, TBL1XR1, TBL2, TCP1, TDG, TECR, TENM2, TEX10, TEX2, TFAM, TFB2M, TFPI,
TFRC, TGM2, THAP1, THBS1, THRAP3, THUMPD1, TIA1, TIAL1, TJP1, TJP2, TK1, TKT, TLN1, TLN2, TMEM109, TMEM131L, TMEM214, TMOD3, TMPO, TMPRSS11A, TMSB4X, TNFAIP2, TNFRSF18, TNPO1, TNR,
TNS2, TOP1, TOX4, TP53, TPH1, TPM3, TPP1, TPR, TPRG1L, TPX2, TRABD2A, TRAK1, TRAP1, TRIM21, TRIM23, TRIM25, TRIM28, TRIM29, TRIP13, TRMT112, TRMT1L, TRMT2A, TRMT6, TRMT61A, TRPM1,
TRRAP, TRUB1, TSG101, TSLIG3A, TSLIG3B, TSN, TSR1, TTC9C, TTLL12, TUBA1C, TUBA4A, TUBB, TUBB3, TUBB4B, TUBB6, TUBG1, TUBGCP2, TUBGCP3, TUBGCP4, TUFM, TUT1, TWF1, TXN, TXN2, U2AF1,
U2AF2, U2SURP, UBA1, UBA5, UBA52, UBAP2L, UBC, UBE2L3, UBE2M, UBE2N, UBE2S, UBL4A, UBN1, UBTF, UCHL5, UFL1, UHRF1, UMPS, UNC45A, UPF1, UPF2, UQCRFS1, USO1, USP10, USP15,
USP24, USP36, USP39, USP48, USP7, UTP14A, UTP23, UTP3, VAMP8, VAPA, VARS2, VASP, VCL, VIM, VPS26A, VPS28, VPS33A, VPS33B, VPS35, VPS36, VPS51, WDFY3, WDR18, WDR33, WDR36,
WDR5, WIPF1, WRNIP1, XKRX, XPO1, XPO5, XRCC5, XRCC6, XRN2, XYLT1, YAF2, YARS2, YBX1, YBX3, YEATS4, YES1, YLPM1, YTHDF2, YTHDF3, YWHAB, YWHAE, YWHAG, YWHAH, YWHAQ, YWHAZ,
ZBTB18, ZBTB40, ZBTB7C, ZC3H11A, ZC3H15, ZC3H18, ZC3H4, ZC3H7B, ZC3HAV1, ZC3HC1, ZCCHC3, ZER1, ZFHX3, ZFP91, ZFR, ZNF106, ZNF326, ZNF354B, ZNF541, ZNF586, ZNF638, ZNF703, ZNF740, ZNF787, ZW10,
ZYX, ZZEF1

Gene set: DDX47
DEAD (Asp-Glu-Ala-Asp) box polypeptide 47. This gene encodes a member of the DEAD box protein family. DEAD box proteins, characterized by the conserved motif Asp-Glu-Ala-Asp (DEAD), are putative RNA helicases. They are implicated in a number of cellular processes involving alteration of RNA secondary structure, such as translation initiation, nuclear and mitochondrial splicing, and ribosome and spliceosome assembly. Based on their distribution patterns, some members of this family are believed to be involved in embryogenesis, spermatogenesis, and cellular growth and division. The protein encoded by this gene can shuttle between the nucleus and the cytoplasm, and has an RNA-independent ATPase activity. Two alternatively spliced transcript variants encoding distinct isoforms have been found for this gene. [provided by RefSeq, Jul 2008] (NCBI Entrez Gene Database, 51202)
Link: http://www.ncbi.nlm.nih.gov/gene/51202
